Organism: Mus musculus
Source: Gene Ontology annotations
Aspect: cellular component
Evidence codes: EXP inferred from experiment; IBA biological aspect of ancestor; IDA direct assay; IEA electronic annotation; IMP mutant phenotype; ISO sequence orthology; ISS sequence or structural similarity; TAS traceable author statement

Genes annotated directly (44):
- Itpr1 (inositol 1,4,5-trisphosphate receptor 1): is active in, IBA | located in, IDA PMID:16014380; ISO; IEA
- Mtmr12 (myotubularin related protein 12): located in, EXP PMID:23818870; IEA
- Xdh (xanthine dehydrogenase): located in, IDA (part of heart) PMID:19800018
- Rasd1 (RAS, dexamethasone-induced 1): located in, IDA (part of heart) PMID:19800018
- Jph2 (junctophilin 2): is active in, IBA | located in, IDA PMID:10949023; TAS PMID:12135771
- Ryr2 (ryanodine receptor 2, cardiac): located in, IDA PMID:12919952; IDA (part of ON-bipolar cell; part of heart) PMID:21788490; IDA PMID:22406107; ISO; 1 more
- Thbs1 (thrombospondin 1): located in, IDA PMID:22682248; IEA
- S100a1 (S100 calcium binding protein A1): is active in, IBA | located in, IDA PMID:12804600; EXP PMID:3276520; IEA; ISO
- Strit1 (small transmembrane regulator of ion transport 1): located in, IDA (part of skeletal muscle fiber; part of flexor digitorum brevis) PMID:26816378
- Cacnb1 (calcium channel, voltage-dependent, beta 1 subunit): located in, IDA PMID:8943043
- Hrc (histidine rich calcium binding protein): is active in, IDA PMID:17526652
- Syne1 (spectrin repeat containing, nuclear envelope 1): is active in, IBA
- Cacna2d1 (calcium channel, voltage-dependent, alpha2/delta subunit 1): located in, IDA PMID:15536090
- Zfas1 (zinc finger, NFX1-type containing 1, antisense RNA 1): located in, IDA PMID:29475982
- Ank3 (ankyrin 3, epithelial): located in, ISS; ISO
- Irag1 (inositol 1,4,5-triphosphate receptor associated 1): located in, IEA
- P3h2 (prolyl 3-hydroxylase 2): located in, ISS; IEA
- Fsd2 (fibronectin type III and SPRY domain containing 2): located in, ISS; IEA
- Pln (phospholamban): is active in, IBA | located in, IDA (part of cardiac muscle cell; part of heart) PMID:9038922; ISO; IEA
- Jsrp1: is active in, IBA | located in, IDA PMID:12871958
- Pomt1 (protein-O-mannosyltransferase 1): located in, IDA (part of cell of skeletal muscle; part of heart) PMID:17456771; IDA (part of cardiac muscle cell; part of heart) PMID:17456771
- Atp2a2 (ATPase, Ca++ transporting, cardiac muscle, slow twitch 2): located in, TAS PMID:11784029; IDA PMID:22355118; IDA PMID:29475982; IDA (part of cardiac muscle cell; part of heart) PMID:9038922; 2 more
- Camk2d (calcium/calmodulin-dependent protein kinase II, delta): located in, IDA (part of cardiac muscle cell; part of heart ventricle) PMID:21998325
- Sgcd (sarcoglycan, delta (dystrophin-associated glycoprotein)): located in, IDA PMID:16403451; IDA PMID:19931597
- Hax1 (HCLS1 associated X-1): is active in, IBA | located in, ISS; IEA; ISO | part of, IDA PMID:19920172; IEA
- Cacna1s (calcium channel, voltage-dependent, L type, alpha 1S subunit): located in, IDA PMID:12954602; IDA PMID:15536090; IDA PMID:16403451; IDA PMID:8943043
- Fkbp1b (FK506 binding protein 1b): located in, IDA (part of cardiac muscle cell; part of ventricle cardiac muscle) PMID:19578067; IDA (part of ON-bipolar cell; part of heart) PMID:21788490; IEA
- Itpr2 (inositol 1,4,5-triphosphate receptor 2): is active in, IBA | located in, IDA PMID:16014380; ISO; IEA
- Casq1 (calsequestrin 1): located in, TAS PMID:11784029; IDA PMID:12419813; IDA PMID:14728599; IDA PMID:7945294; 3 more
- Ryr1 (ryanodine receptor 1, skeletal muscle): located in, IDA PMID:11784029; IDA PMID:12954602; IDA PMID:15536090; IDA (part of skeletal musculature) PMID:7832748; 2 more
- Casq2 (calsequestrin 2): located in, TAS PMID:11784029; ISO
- Sln (sarcolipin): located in, ISS; ISO
- Akap6 (A kinase anchor protein 6): is active in, IBA | located in, ISO; IEA
- Tmem38a (transmembrane protein 38A): located in, IDA (part of skeletal muscle) PMID:17611541
- Thbs4 (thrombospondin 4): located in, IDA PMID:22682248; IEA
- Atp2a1 (ATPase, Ca++ transporting, cardiac muscle, fast twitch 1): located in, IDA PMID:11784029; ISS; ISO
- Sar1a (secretion associated Ras related GTPase 1A): located in, IDA PMID:14728599
- Syne2 (spectrin repeat containing, nuclear envelope 2): is active in, IBA | located in, ISO
- H6pd (hexose-6-phosphate dehydrogenase (glucose 1-dehydrogenase)): is active in, IMP PMID:18222920
- Cmya5 (cardiomyopathy associated 5): located in, ISS; IEA
- Fkbp1a (FK506 binding protein 1a): located in, ISS
- Itpr3 (inositol 1,4,5-triphosphate receptor 3): is active in, IBA
- Jph1 (junctophilin 1): is active in, IBA | located in, IDA PMID:10949023; TAS PMID:12135771
- Col6a1 (collagen, type VI, alpha 1): is active in, IMP PMID:22024752

Genes annotated directly: located in, ISO (7):
- Akt2 (Akt serine/threonine kinase 2)
- Oprm1 (opioid receptor, mu 1)
- Ca4 (carbonic anhydrase 4)
- Nox4 (NADPH oxidase 4)
- Pygm (muscle glycogen phosphorylase)
- Akap7 (A kinase anchor protein 7)
- Trpv1 (transient receptor potential cation channel, subfamily V, member 1)

Genes annotated directly: located in, ISS; IEA; ISO (4):
- Nol3 (nucleolar protein 3 (apoptosis repressor with CARD domain))
- Stim1 (stromal interaction molecule 1)
- Ccdc78 (coiled-coil domain containing 78)
- Slc30a7 (solute carrier family 30 (zinc transporter), member 7)

Genes annotated directly: located in, IEA; ISO (5):
Atp2a3, Trdn, Nos1, Ank1, Gstm7

Genes annotated directly: located in, ISO; IEA (5):
- Agl (amylo-1,6-glucosidase, 4-alpha-glucanotransferase)
- Calr (calreticulin)
- Hk2 (hexokinase 2)
- Oprk1 (opioid receptor, kappa 1)
- Slc2a4 (solute carrier family 2 (facilitated glucose transporter), member 4)

Further genes annotated to more specific terms (21):
- Camk2g (calcium/calmodulin-dependent protein kinase II gamma)
- Reep5 (receptor accessory protein 5)
- Sri (sorcin)
- Rtn2 (reticulon 2 (Z-band associated protein))
- Srl (sarcalumenin)
- Nos1ap (nitric oxide synthase 1 (neuronal) adaptor protein)
- Calu (calumenin)
- Cherp
- Hsp90b1 (heat shock protein 90, beta (Grp94), member 1)
- Klhl41 (kelch-like 41)
- Art1 (ADP-ribosyltransferase 1)
- Mrln (myoregulin)
- Dhrs7c (dehydrogenase/reductase 7C)
- Tmem38b (transmembrane protein 38B)
- Asph (aspartate-beta-hydroxylase)
- Manf (mesencephalic astrocyte-derived neurotrophic factor)
- Calr4 (calreticulin 4)
- Camk2b (calcium/calmodulin-dependent protein kinase II, beta)
- Tmem109 (transmembrane protein 109)
- Ryr3 (ryanodine receptor 3)
- Dmpk (dystrophia myotonica-protein kinase)

GO term: sarcoplasmic reticulum
A fine reticular network of membrane-limited elements that pervades the sarcoplasm of a muscle cell; continuous over large portions of the cell and with the nuclear envelope; that part of the endoplasmic reticulum specialized for calcium release, uptake and storage.
Identifier: GO:0016529
Parent terms: is a endoplasmic reticulum; part of sarcoplasm
Child terms with annotated genes: longitudinal sarcoplasmic reticulum (2); terminal cisterna (4); sarcoplasmic reticulum membrane (41); sarcoplasmic reticulum lumen (8)
